Organism: Homo sapiens
Source: Harmonizome dataset PFOCR Pathway Figure Associations 2023
Set type: pathway

Genes (21):
APC, BCL9, CCND1, CCND2, CCND3, CDH1, CTNNB1, DVL1, DVL2, FOSL1, GSK3B, ITCH, JUN, LEF1, LRP5, LRP6, MYC, PPP2CA, TLE1, TLE2, WIF1

Gene list: PMC2869094__F1
Epigenetic regulation of WNT signaling in chronic lymphocytic leukemia (Pathway Figure Optical Character Recognition, )
Study: PMC2869094
Link: https://pfocr.wikipathways.org/figures/PMC2869094__F1.html
